Organism: Rattus norvegicus
Source: Gene Ontology annotations
Aspect: biological process
Evidence codes: IEA electronic annotation; ISO sequence orthology; ISS sequence or structural similarity

Genes annotated directly (4):
- mt-Co3 (cytochrome c oxidase III, mitochondrial): involved in, IEA
- Slc25a51l1 (solute carrier family 25, member 51 like 1): acts upstream of, ISO | involved in, ISO
- Slc25a52 (solute carrier family 25, member 52): acts upstream of, ISO | involved in, ISO
- Slc25a51 (solute carrier family 25, member 51): acts upstream of, ISO | involved in, ISS; ISO

Further genes annotated to more specific terms (71):
Bdnf, Coq9, Cox4i1, Cox4i2, Cox5a, Cox5b, Cox6a1, Cox6a2, Cox7a1, Cox7a2, Cox7a2l, Cox7b, Cox7b2, Cox7c, Cox7cl1, Cox8a, Cox8b, Cox8c, Cyc1, Cycs, Cycsl2, Cyct, Dld, ENSRNOG00000062467, ENSRNOG00000066702,
ENSRNOG00000069425, ENSRNOG00000070267, LOC100361008, LOC120093241, LOC120097699, mt-Cytb, mt-Nd1, mt-Nd2, mt-Nd3, mt-Nd4, mt-Nd5, mt-Nd6, Ndufa10, Ndufa10l1, Ndufa11, Ndufa8, Ndufb3, Ndufb3l1, Ndufb3l3, Ndufb6, Ndufb8, Ndufb9, Ndufc2, Ndufs1, Ndufs2,
Ndufs3, Ndufs6, Ndufs7, Ndufs8, Ndufv1, Ndufv2, Sdha, Sdhaf2, Sdhb, Sdhc, Sdhd, Uqcc3, Uqcr10, Uqcr11, Uqcr11l1, Uqcrb, Uqcrbl1, Uqcrc1, Uqcrfs1, Uqcrh, Uqcrq

GO term: aerobic electron transport chain
A process in which a series of electron carriers operate together to transfer electrons from donors such as NADH and FADH2 to oxygen to generate a transmembrane electrochemical gradient.
Identifier: GO:0019646
Parent terms: is a aerobic respiration; is a respiratory electron transport chain; part of oxidative phosphorylation
Child terms with annotated genes: mitochondrial electron transport, NADH to ubiquinone (28); mitochondrial electron transport, succinate to ubiquinone (5); mitochondrial electron transport, ubiquinol to cytochrome c (19); mitochondrial electron transport, cytochrome c to oxygen (23)
